Pathway: BIOCARTA_VOBESITY_PATHWAY
Species: Homo sapiens
Database: MSigDB C2, Enrichment Map gene sets

Genes (7):
- HSD11B1 (hydroxysteroid 11-beta dehydrogenase 1)
- LPL (lipoprotein lipase)
- NR3C1 (nuclear receptor subfamily 3 group C member 1)
- PPARG (peroxisome proliferator activated receptor gamma)
- RETN (resistin)
- RXRA (retinoid X receptor alpha)
- TNF (tumor necrosis factor)
